Set: Breast_vHMEC
Species: Homo sapiens
Database: Harmonizome dataset Roadmap Epigenomics Cell and Tissue Gene Expression Profiles
Set type: cell type or tissue
Association: gene-cell type or tissue associations by differential expression of gene across cell types and tissues
Measurement: gene expression by RNA-seq

High expression (800):
C22orf23 PYGO2 TINF2 RABGEF1 SMURF1 KLK14 ZNF432 GNAT2 SLC22A14 TTPAL UPP1 MIEF1 RBCK1 MAP1LC3B PYGB DHDH SHC1 RAB3GAP1 AP1S3 CAST LRRC8A LTO1 MPHOSPH6 LHFPL2 FLNB
ITCH C10orf55 IGF2R SLC20A2 PTPN12 RAP1GDS1 MBD1 RCOR1 MAP3K9 STK24 DENND2C UBE2H RHBDD1 PIP4K2C NDRG1 ZFYVE9 DLG1 ITGB1BP1 SRR TMC7 VPS4B VAC14 FKBP15 IFFO2 MNMIP1
CLCF1 PORCN GDF9 SLK RSPH3 PRNP C1orf74 CCNA1 CTAGE4 FEM1B SOWAHC ITPR3 VPS26A PLAUR MICALL1 CAMSAP2 HLCS SARS1 CEP104 MDM2 ITGA6 NT5DC3 AHNAK2 CIMIP2A TMCC3
PLEKHM1 CDKN1A RAB6A SLC22A15 CTAGE8 GFPT1 PHLDB2 BCAR3 ZNF562 FBXL18 ASAP2 TGFA DCAF10 SLFNL1 GCLC KCNJ14 EML2 SNX24 IL20RB ATP6V1H DYNLT4 C11orf91 LAMA3 GSK3B ALDH1A3
TMEM168 RNF19B PROM2 ST6GALNAC2 SERPINB8 RNF141 HACD2 BLZF1 PI4K2A BEST1 SLC22A13 JUP TRIM25 HAPSTR1 ANXA3 CLIP4 ZNF264 DCUN1D3 MYO1B PRICKLE3 PHLDA1 COX6B2 FBXO28 KCTD7 PTGES
ASB1 CSNK1A1 RAB18 GPR75 RAP2B FZD6 ITGA3 NDEL1 PERP MRNIP CPD LUZP1 LDLRAD2 COPS8 CSNK2A2 SLC35E1 SLC20A1 FTSJ1 ZNF185 FSIP1 FBXW10B BCL2L1 HSPA4L TMBIM1 EPB41L4A
BAG5 ZNF365 RAB27B DYM DST ZDHHC5 NECTIN1 ME1 NRBF2 NBR2 LAMB3 LRP11 COL17A1 AMZ2 CLMN ARL8B C2orf66 MAP1LC3B2 ZNF468 CELSR1 UBE2Q2 RABGGTA B3GNT4 ANKLE2 PCDH1
ZNF841 BTBD7 DGKH ERC1 AFF4 CD109 GLTP NIPAL1 NPC1 PPL NOMO1 SEC14L2 SLFN5 HPSE IFITM10 CES2 IMPACT TCEA1 TP53I3 C1orf116 APP F3 PPP3CA MNT TMOD3
KLHL21 EIF5A2 APLP2 RIPK1 PHLDA3 OXSR1 PCYT1A FAR1 YWHAZ PAX8 MIGA1 RNF185 SLC49A4 SDC1 RRAGC AMMECR1L CDR2L ITGB4 ARHGAP5 PLEKHN1 BTBD19 CDCP1 CFAP57 GARIN1A DCAF4L1
TM7SF3 PTP4A1 PMM2 IARS1 CXCL3 ATP1A1-AS1 LRRC57 DSE LIF TBC1D14 ZNF575 SGMS2 HERC4 PDLIM1 NSMAF HBEGF CCDC71L LRRC59 PURB ZPR1 SDC4 OSBP2 CNIH1 SERINC2 PLEC
TRIM35 EPHA2 CLDN1 PITPNM3 TNFAIP1 UAP1 ITGA2 GM2A SREK1IP1 SYT7 HAS3 KCNK6 PPP1R10 ARHGEF5 P3H2 LAMP2 ATP6V1C2 NIPAL2 ATG7 WDR37 EGR3 GMPR2 KLF10 TICAM1 RAPH1
MYO5B CLTCL1 NAA50 GARS1 SLC37A2 WDR41 TBC1D2 PHEX PLEKHB2 AANAT ZNF426 PYROXD1 KPNA6 COL7A1 PPP2R2A FAM149B1 REEP3 HSF2BP SLC9A1 KCTD11 RNF6 SLC31A2 KPNA4 ALPK1 KLC3
KIF5B TRIM16 SLC35F6 MGAM MCF2L2 DIXDC1 SRPK2 CFAP263 TGM1 ALS2CL PREP IQCH KLHL27 ZNF699 NPAS2 ANGPTL4 LDLR SLC7A5 SLC71A2 PLA2G12A AOC2 PLCD1 PDCD6IP EXOC1 ELOVL7
IRF6 B3GNT5 LRIF1 ASNS COG5 NET1 MICAL2 ATF6 TTC19 HPS6 NIP7 TMED10 RAB38 YIPF1 SETD7 IQGAP1 UFM1 CCDC6 PABPC4 DUSP6 NFE2L1 CDH3 TWF1 HUWE1 FOSL1
SSR1 FERMT1 CENPP UBA6 NOTCH2NLA SH3TC2 DNAJC9-AS1 TMEM87A CNGA1 RAB6C TRIB3 NCKAP1 EMC1 DUSP7 NDFIP2 TMEM117 MBOAT2 ADIPOR1 HIVEP1 MINDY3 ZNF28 UBE2E2 SEC63 NEK1 ADAM20
ITPKC SP6 AAGAB SLC16A4 MKNK2 SPTY2D1 PITPNB MSMP BMAL2 MEAK7 RHOD BPGM HAP1 DCST1 DYRK3 ZNF561 ABL2 MAST4 CCDC122 NOM1 S100A11 SRD5A1 SEL1L HMSD DYNLT3
GOSR1 PRR14L PTPN1 AZI2 STIM1 PTGS2 ARF4 INE1 CMC1 STAMBP MMP14 CDC42BPA OSBPL6 PROSER2 SEMA3C BICD2 RSPH10B2 LRRFIP1 EAF1 ENDOD1 CLOCK CPNE3 HTR7 KLF6 ATMIN
PRDM4 TIGAR OCRL ECPAS HK2 TNFRSF21 GTPBP4 GPN2 ALG2 MTF1 KPNA1 RALGAPB CLDN12 BPNT2 GPR107 WASF2 ARTN CHMP3 ZNF35 NBPF10 SLC30A7 TIPARP SRP72 LGALSL ETHE1
ALDH1L2 TNFRSF10A GCC1 ERCC6 PTHLH KCTD9 ERO1A PSEN1 GNAL USP43 PCLO CDK13 GOLGA3 ITGB6 MTPN S100A2 SFN YRDC OSBP STK3 MAT2A CTTN DYNC2H1 DOCK6 AP4E1
TLR2 PGBD3 SNX22 ARFGEF1 TOMM34 CNTNAP3 TFCP2L1 GNRHR2 NBPF20 SLC3A2 PIGF UBAP1 TMEM154 CDK16 GSTO2 PLEKHG5 PPP4R4 BMP6 CCDC85B GRAMD2B SNX6 ULBP2 OCLN HPCA TRMT6
B3GALNT2 VAMP3 LAMP3 NAPG IL1RAP ZNF274 ADAT1 INHBA ZNFX1 SULT2B1 RNMT PTPRK ACBD3 TNFRSF10B PAQR3 PDP1 LRTOMT ACAP2 NOMO3 MMGT1 CLMB DND1 MANBA NUDT19 FN1
KYAT3 DOCK5 SPATA21 CAPNS1 UTP3 TSR1 SGPL1 CTNNA1 SYPL1 AHNAK CD59 WARS1 SLC9A7 DRC2 CAPN12 KCMF1 CREG1 UBE2Z TCP11L1 TULP4 AMOTL1 ELL2 DNASE2 CYFIP1 DHRS1
USP40 PMEPA1 DCTD ANXA2 CSRNP2 BROX CAPN2 SLC2A9 SULF2 EHD4 SLC4A5 YWHAG NIT1 CHST3 PLAA SLC33A1 EIF6 TRPC1 SEMA4B KIF3A LRRC75A RTCA TMEM217 LTB4R2 ETV3
LIMA1 ADTRP ZNG1F THBS1 VWA5A UBE3C APOBEC3C TMEM43 EPHB3 HSPA9 ZNF229 PPP1R13L PLEKHG1 TPD52L1 RAB10 YARS1 URI1 HCAR1 EDEM1 SSH3 TSPAN1 HDAC9 NF1 LITAF KDM1B
ELOA AMD1 EYS PAK2 TMEM254 BMP1 GTPBP2 TPD52L2 FAM186B OSBPL8 GLUD2 TOR1AIP1 TMEM185B SLC30A1 BZW1 SACK1H TMEM267 CAB39 PDZD8 SLC39A6 MYO19 KDSR ZNF597 DUSP4 TACSTD2
CFAP157 PRSS12 SRXN1 LRBA SLC7A6OS GALNT5 RSPH10B UGGT2 SEMA3F WASL FNTA EPS8L1 SDAD1 PNPLA4 HERC3 GSDME MYO1E ITGB8 EPRS1 DUSP14 DHRS7 SIPA1L1 EEA1 LRATD2 AARS1
RMC1 PAPPA2 RSPH4A RNF145 KLHL42 S100A16 YME1L1 USP14 BCO2 PITPNC1 SGTB JHY EDN1 ZNF621 FAS EFCAB10 MINDY2 KLF7 FXYD5 VDR PPRC1 CLTRN POLR2A DFFA GLUD1
RASA2 RTKN EFR3A ERMP1 SPSB2 PODNL1 GNA15 S100A10 TUFT1 ELOVL4 FGD6 CHMP1B CPSF4L AGRN XPOT ELF4 RSPH9 SLC7A1 MOCOS KCTD1 TMED5 SH3TC1 USP50 CAV2 BTBD10
CAPN1 OPTN SLC30A4 PTPRE PLP2 EVI5 DUOX1 CLTC SERINC3 NCF2 RASA1 PTAFR URB1 TVP23C PLAC8L1 UBA1 HSD17B12 FTH1 SPINT1 CCDC51 KLHL36 PFN4 TANC2 EHD2 FRS2
OSMR ENTPD3 TNFRSF10D SLC9B1 GSS CLSTN1 UNC5B SEH1L ATP6V1A SCNN1A SPIRE1 TFG LDAF1 ATP2C1 EFCAB8 PPP4R1 AHCY HPS5 MYO5A MCTP1 PTER ADM2 SLC6A9 MID2 GRPEL1
TIGD6 MTHFD2L UGGT1 AVPI1 EML5 ME2 MPRIP SHC4 POC1B ADK LRP10 UBE2W LPCAT2 ARL2BP RAD50 FKTN AJUBA POMGNT1 AP3S1 TSC22D2 MAPK15 EIF2S3 SLC31A1 MORC4 DNAJC10
MTSS1 LETM1 VRK2 GNG12 COPG1 YKT6 ANKUB1 DUSP10 IPPK RBM18 TLCD2 TMEM68 SCYL2 MTDH CTSC NOTCH2 POLR1G SLC35A3 PVR LETM2 TMEM87B MFSD6 FOXC1 HIF1A MET

Low expression (804):
PMF1, HMGB2, ELAPOR2, USP51, UCP2, NDN, TRIR, DNAJC15, PET100, ARRB1, GIPC3, SELENBP1, INPP5B, PLIN2, SPATA13, CNPY4, GRAMD1B, ANXA6, CDKN1B, JADE1, NDUFB11, H2AZ2, FRAT1, IGFLR1, GCNT2,
MAGEH1, C12orf57, LRRC45, ECSIT, NPR2, PALD1, PRTFDC1, TOX, XRCC1, SIVA1, FUT4, MUM1, GPR162, HSD17B14, SALL2, ARHGEF19, SMCO4, DISC1, TIPE1, RNF212, PLCL2, ING1, ARHGAP33, ARHGAP6, UBR7,
ZNF511, ME3, PIWIL4, PELI2, BBC3, KLRG1, UBB, ATP5MG, MCM7, NSL1, VEZF1, PDE3B, GPANK1, HCG27, HTRA3, CRACR2B, NYAP1, EMILIN2, RAB37, PPP1R35, FGF17, PKN3, KLHDC3, FBLN2, TTC34,
SHMT1, ZC3H10, SIRT4, BATF3, ZNF821, PKDCC, ZNF775, H4C11, NCAPH2, QPRT, USP21, CD79B, UNKL, ZNF521, RNF5, CNRIP1, TRPV2, SYT11, POGLUT3, LAGE3, C20orf96, ARRB2, STRA13, GFPT2, ZFP14,
WDR17, SVBP, NASP, NSMCE4A, PGS1, H4C12, GPX7, LUC7L, C1QTNF4, ASRGL1, PLCB1, NDUFS3, RTN1, WWOX, CARHSP1, TM7SF2, DFFB, TTYH2, TGIF2, ASTN2, STARD8, HNRNPL, DDX39A, NCAM2, KHK,
PLEKHJ1, OSBPL7, REPIN1, NHSL2, CAMKK1, RIBC2, TNS1, SYNGR1, CLK2, ZCCHC3, SF3B5, TAMALIN, ATP2A3, BUD13, CHRNA7, SSBP3, FCGRT, PSMB4, MAN1C1, CLIC2, GBGT1, CHRFAM7A, LYL1, RSBN1L, ZBTB10,
IL27RA, KAT8, ALDH2, STX10, GALM, RIPOR2, THAP11, MCF2L, MPZ, AEBP1, EPB41L3, FOXN3, TNFRSF1B, PCOLCE, FAM193B, KIF22, ADAMTS10, SAXO6, ABCD4, CPVL, SLC43A1, SFMBT2, TRO, MPP2, NUDT16L1,
PDGFD, ANKZF1, PAXX, HNRNPR, EDF1, MAF1, CELF2, METTL17, CCDC106, FOXRED1, BABAM1, SNRPD3, PTRHD1, ATP5MC2, FRAT2, ZNF572, GPR173, EDNRB, PPP1R9A, COX4I1, CD320, ZNF684, SPRY1, ZNF22, EHMT2,
RENBP, NDUFA2, ACOT4, RPA2, COL9A2, CDK10, CCDC102B, FAM167B, CLK3, ZNF69, PREX1, BRD8, TBC1D13, MAP2K6, FGFBP3, NREP, RNF144A, ABCB6, ADAMTS4, ST3GAL2, H2AC15, TTC9C, FLT4, COX6B1, SLAIN1,
PIGC, ENTREP2, TMEM170B, ZBTB12, SNRNP70, AXIN2, IFT172, SMIM10, IRF4, EGFL8, MATCAP1, HSD17B11, BRD3, FAM184A, ISYNA1, RNF157, SEMA4C, TMPO, RBPMS2, HINT2, ZNF444, ZNF691, PRUNE1, SERF1B, ENPP2,
CALCRL, BANP, FRS3, TLE6, LAMTOR4, PCSK4, WIPF1, H4C4, RHOBTB3, TREX2, RNF166, TOGARAM2, HAUS7, TEPSIN, PRRT1, IDH2, CRIP1, BRSK1, SLC17A9, LRRC32, CCS, ST8SIA4, TARBP2, TBXA2R, SAMD1,
GAS7, TAB1, PIH1D1, AKNA, SCN5A, MERTK, POLM, SEPHS1, STAT5B, BCL2, RCN3, MAGED4B, PGGHG, TCP10L, ZMYND10, KRABD1, ARMH4, CCP110, NOSIP, NDUFB4, C21orf58, TMT1A, ZNF788P, PQBP1, CILK1,
BMF, H2AC20, CLCN4, PALM, GKAP1, THYN1, TFPI, TFAP4, TFPT, SPOP, FGFR1, CACNA1A, SELENOH, PLTP, C3orf18, ALKBH4, PPM1D, CACYBP, IQGAP2, AMOT, PIN1, COQ10A, ZNF764, CCDC12, ITGA7,
EPOR, SUSD3, ITPA, PARD6A, C1orf35, MCM3, DYNLT2, JAK3, FAM161A, ZNF428, NCALD, NAPSA, NDUFA6, B9D2, GGA2, RBM20, PDE4B, SLC22A17, ANGPTL2, COL9A3, ZEB2, DNAAF11, POLR2J, DNMT3A, U2AF1L4,
CHCHD1, SAP30L, DACT3, ZNF830, BIN1, ZBTB14, MEX3B, KBTBD11, CAPN10, ACRBP, CDHR3, TAF6L, ATPSCKMT, LBR, PDGFRB, TUT1, FUOM, CHKB, CDO1, ZNF19, CPT1C, NEURL4, ZBED1, SEMA6B, ZNF512,
PDCD7, GLI1, H1-4, PKN1, SCCPDH, PRKCB, COL6A2, ATP5PO, CYBA, CENPT, PPT2, MAN1A1, EIF2B5, OSGEP, PTPRD, ALDH16A1, MTCH1, PLXND1, MDK, SPIN2B, IK, PIDD1, GSTM2, NAA38, EXOC3-AS1,
ZNF704, LSM6, SLC2A4, EMILIN1, ZNF513, HVCN1, GTF3C5, GLYR1, HMGN3, SNAI1, STARD3, RECQL5, USP19, CRACR2A, AFF3, WDR90, GIGYF1, CDPF1, ASPRV1, CLN3, ARMC2, NUDT1, ZNF396, MED30, ENY2,
POP5, NRXN3, AAAS, GMNN, HLA-DPB1, KSR1, TMTC4, PRMT7, CEP162, MAGED4, H4C5, ZKSCAN7, SERF1A, PHETA2, SSBP4, DNAJC8, ATP8A1, GCDH, CNOT8, NDUFB8, MYOZ1, ARHGEF25, COMMD9, ZNF331, CPNE5,
CHTOP, SEC31B, NFATC4, LRRC17, HSD17B13, ATP6V0E2, AAMDC, HIBCH, PRKAR1B, CCDC102A, C19orf25, FLT3LG, DUT, COL25A1, ZNF367, MYLIP, ASPSCR1, NARF, TOMM40L, PATZ1, SPON2, MCRIP2, FUNDC2, POLD1, RBPJ,
SLFN11, ZNF781, EID2B, CUTA, BLMH, DDT, GPSM3, SMAD6, ZBTB18, ENKD1, LSM14B, MCM5, TRAF5, RFC2, GALK1, DNAJC17, CD34, ZNF620, FLOT1, TBX6, UQCC1, ANTKMT, FBLN7, DACT1, CERK,
PLBD1, CNPY3, SNRPD2, DDX46, ACADS, LAMC3, METTL21A, TSFM, HAUS8, TBL1X, TEDC1, CNN1, SDHAF1, PRPF31, ARL16, EFEMP2, PTPRN2, PTCH1, MTG1, RGS14, ZNF280B, KIF26A, COXFA4, ANK1, FAM228A,
ZSCAN2, PRICKLE4, CZIB, ZNF692, GALNT8, PAGR1, ISCA2, MLLT10, CYB5R5, GPRASP1, CCDC34, POLG2, PARP1, RHOU, LIMD2, BCOR, NHERF1, REX1BD, PNMT, EBF4, SIPA1, DMAP1, MAMSTR, PEPD, CD93,
ACAP3, CCDC13, PLCL1, MATK, DPY19L2, PM20D2, C3orf70, ZFY, FRMD3, ENGASE, H4C16, NOTUM, MEF2C, MAP4K1, SLC27A3, KIF5C, CIROZ, SETD4, SPATA24, HEXIM2, ZNF844, TARDBP, GADD45GIP1, RGS9, MYOM2,
PDE4A, HNRNPDL, COQ8A, CTNNBL1, CNST, ING4, NR4A1, ZNF747, HEYL, EGLN2, NAA40, UFC1, KPTN, ANKRD39, ZNF514, CCHCR1, GNG11, ENO2, NDUFC2, RASGRP2, NPTX2, SUSD1, BLOC1S1, PHOSPHO1, PDXP,
H3-3A, PIF1, GALT, HEXD, CCDC81, RASSF2, YJU2B, HNMT, GRK5, HFM1, EFHC2, PRADC1, MSRB1, IGSF10, HSD17B10, USF1, SAP30, FMC1, MEST, ADCY2, RNASET2, SUGP1, MYL6, NDUFC2-KCTD14, PLCB2,
INO80E, OCEL1, NAP1L3, EIF2B4, CCDC61, CMKLR1, MAMDC4, ZNF439, MSL1, BEX4, H2AZ1, UCK1, CHN2, MTARC1, PRPSAP2, DHFR, EMC10, CREB3L4, NADK, PNRC1, LSM7, CACNA1H, TSR2, RDH5, COPS6,
BGLAP, ABHD16A, TGFBR3, UQCC3, TELO2, NUP210, ABCB4, C19orf53, RASA3, LIN9, TRIB2, PALM3, HIF3A, PPP1R16B, NME3, ATP5MC1, CHTF18, ZNF232, ABCB1, HLX, CEP131, COMMD4, CCDC117, HIRIP3, CHPT1,
PPP1R12C, ZNF564, SLC6A16, PDHB, GARRE1, STMN3, CLIP3, ALPL, KCTD20, HLA-DPA1, CCR10, PTGER3, KDM8, PAQR8, LIMS2, NR1H3, IFFO1, FES, FXYD6, RBM19, TSPAN15, MED9, FAU, HAUS5, ZNF76,
TACC3, FREM1, CDK2, PTMA, PHF19, MPV17L, GRAMD4, LMNB1, DTX3, URM1, NTMT1, SH2D3C, NAT14, KMT5C, ZBED8, PAIP2, NHLRC4, PLEKHO1, ADAM28, EPHB6, NTHL1, MCRIP1, COX7A2, TIMM13, MAN2A2,
AK9, SOX12, ZC3H12D, NEURL2, H2AC21, NRXN2, RNF122, FKBP7, RASGEF1A, PSMD13, REXO4, TBCC, WRAP73, COA5, PEX39, SOBP, FAM13A, HDHD5, RAMP1, SEMA6C, SLC10A4, GRAP, LRCH4, MTMR4, YPEL3,
STXBP6, EMID1, COL1A2, GPC5, SLC29A1, CCDC134, SH2B1, SURF1, SAMHD1, LIAT1, HNRNPM, HBA2, ALAD, TUBD1, TSEN54, CTTNBP2, SSNA1, MYB, NDUFB6, PSMG3, HNRNPA3, TSPEAR-AS2, HLA-DMB, DEDD2, TMEM160,
KCTD6, GSDMD, PSME2, KCNN3, TRIM9, LBH, ASMTL, RAB24, MYL6B, LMBR1L, CLEC11A, NDUFS6, ARMCX2, TUBA1A, ARID4A, E4F1, STON1, PPCDC, GSTM3, HCN3, FGD5, ZNF32, TOMM6, ZMAT1, HNRNPA2B1,
FITM1, CFD, TTLL9, RFC4
